Organism: Homo sapiens
Source: Gene Ontology annotations
Aspect: molecular function
Evidence codes: IEA electronic annotation

Genes annotated directly (2):
- CYP39A1 (cytochrome P450 family 39 subfamily A member 1): enables, IEA
- CYP7B1 (cytochrome P450 family 7 subfamily B member 1): enables, IEA

Further genes annotated to more specific terms (1):
CYP7A1

GO term: steroid 7-alpha-hydroxylase activity
Catalysis of the reaction: a steroid + AH2 + O2 = 7-alpha-hydroxysteroid + H2O.
Identifier: GO:0008387
Parent terms: is a steroid hydroxylase activity; is a oxidoreductase activity, acting on paired donors, with incorporation or reduction of molecular oxygen
Child terms with annotated genes: cholesterol 7-alpha-monooxygenase activity (1); oxysterol 7-alpha-hydroxylase activity (2); 24S-hydroxycholesterol 7-alpha-hydroxylase activity (3); 25-hydroxycholesterol 7-alpha-hydroxylase activity (1)
